# hydrogen sulfide metabolic process

Organism: Canis lupus familiaris
Source: Gene Ontology annotations
Aspect: biological process
Evidence codes: IEA electronic annotation

The chemical reactions and pathways involving hydrogen sulfide, H2S.

Genes annotated directly (1):
- ETHE1 (ETHE1 persulfide dioxygenase): involved in, IEA

Further genes annotated to more specific terms (2):
CBS, MPST

Identifier: GO:0070813
Synonyms: hydrogen sulfide metabolism; hydrogen sulphide metabolic process; hydrogen sulphide metabolism
Parent terms: is a sulfur compound metabolic process
Child terms with annotated genes: hydrogen sulfide biosynthetic process (2)
